chitobiosyldiphosphodolichol beta-mannosyltransferase activity
Xenopus tropicalis, Gene Ontology annotations

Catalysis of the reaction: an N,N'-diacetylchitobiosyl-diphospho-di-trans,poly-cis-dolichol + GDP-alpha-D-mannose = a beta-D-Man-(1->4)-beta-D-GlcNAc-(1->4)-alpha-D-GlcNAc-diphospho-di-trans,poly-cis-dolichol + GDP + H+.

Identifier: GO:0004578
Parent terms: is a beta-1,4-mannosyltransferase activity; is a GlcNAc(2)-PP-Dol mannosyltransferase activity
Aspect: molecular function
Evidence codes: IEA electronic annotation

Genes annotated directly (1):
- alg1 (ALG1, chitobiosyldiphosphodolichol beta-mannosyltransferase): enables, IEA
